abnormal spinal reflex
Mus musculus (genes given as human orthologs), Harmonizome dataset MPO Gene-Phenotype Associations

any anomaly in the reflexive action mediated by cells of the spinal cord, or the involuntary movement reaction caused by the application of a stimulus to an organism; these include signals originating from heat from burning, sharp sensations, and other painful feelings (Mammalian Phenotype Ontology, MP_0012079)

Link: http://www.informatics.jax.org/searches/Phat.cgi?id=MP:0012079
Set type: phenotype
Association: gene-phenotype associations from phenotyping studies of knockout mice
Measurement: association by various assays depending on phenotype

Genes (88):
- SLC17A7 (solute carrier family 17 member 7)
- KIF1B (kinesin family member 1B)
- MYOG (myogenin)
- CLK1 (CDC like kinase 1)
- CLP1 (cleavage factor polyribonucleotide kinase subunit 1)
- TSHZ3 (teashirt zinc finger homeobox 3)
- RYR1 (ryanodine receptor 1)
- SLC6A9 (solute carrier family 6 member 9)
- PTPRG (protein tyrosine phosphatase receptor type G)
- GABRR1 (gamma-aminobutyric acid type A receptor subunit rho1)
- NBEA (neurobeachin)
- ERBIN (erbb2 interacting protein)
- PCSK2 (proprotein convertase subtilisin/kexin type 2)
- CD274 (CD274 molecule)
- XBP1 (X-box binding protein 1)
- L1CAM (L1 cell adhesion molecule)
- ALDH2 (aldehyde dehydrogenase 2 family member)
- ABCD4 (ATP binding cassette subfamily D member 4)
- GABBR2 (gamma-aminobutyric acid type B receptor subunit 2)
- SLC7A7 (solute carrier family 7 member 7)
- GABBR1 (gamma-aminobutyric acid type B receptor subunit 1)
- FGF11 (fibroblast growth factor 11)
- CCNYL1 (cyclin Y like 1)
- SMN1 (survival of motor neuron 1, telomeric)
- RNF7 (ring finger protein 7)
- MGLL (monoglyceride lipase)
- MAP3K1 (mitogen-activated protein kinase kinase kinase 1)
- BAMBI (BMP and activin membrane bound inhibitor)
- PROKR1 (prokineticin receptor 1)
- ELMOD1 (ELMO domain containing 1)
- KIF1A (kinesin family member 1A)
- MRPS35 (mitochondrial ribosomal protein S35)
- MYO6 (myosin VI)
- NDUFS4 (NADH:ubiquinone oxidoreductase subunit S4)
- ESR1 (estrogen receptor 1)
- MADD (MAP kinase activating death domain)
- TCF7 (transcription factor 7)
- ESR2 (estrogen receptor 2)
- CCKBR (cholecystokinin B receptor)
- CACNA1B (calcium voltage-gated channel subunit alpha1 B)
- TLR2 (toll like receptor 2)
- PDYN (prodynorphin)
- ATP1A2 (ATPase Na+/K+ transporting subunit alpha 2)
- BBS2 (Bardet-Biedl syndrome 2)
- FBXL3 (F-box and leucine rich repeat protein 3)
- BBS4 (Bardet-Biedl syndrome 4)
- NOS2 (nitric oxide synthase 2)
- SHANK3 (SH3 and multiple ankyrin repeat domains 3)
- XYLB (xylulokinase)
- SOX10 (SRY-box transcription factor 10)
- TLR4 (toll like receptor 4)
- KCND2 (potassium voltage-gated channel subfamily D member 2)
- DST (dystonin)
- ASIC3 (acid sensing ion channel subunit 3)
- SLC38A10 (solute carrier family 38 member 10)
- PITX3 (paired like homeodomain 3)
- TMEM68 (transmembrane protein 68)
- TRPV4 (transient receptor potential cation channel subfamily V member 4)
- SPP1 (secreted phosphoprotein 1)
- KCNJ16 (potassium inwardly rectifying channel subfamily J member 16)
- HOXB13 (homeobox B13)
- STOML3 (stomatin like 3)
- ADCY1 (adenylate cyclase 1)
- MUSK (muscle associated receptor tyrosine kinase)
- ARHGEF4 (Rho guanine nucleotide exchange factor 4)
- CDK5 (cyclin dependent kinase 5)
- FLNC (filamin C)
- ERBB3 (erb-b2 receptor tyrosine kinase 3)
- CDH23 (cadherin related 23)
- MRGPRD (MAS related GPR family member D)
- CPE (carboxypeptidase E)
- MAP1B (microtubule associated protein 1B)
- TACR1 (tachykinin receptor 1)
- CACNA1A (calcium voltage-gated channel subunit alpha1 A)
- B9D1 (B9 domain containing 1)
- NRG1 (neuregulin 1)
- PRX (periaxin)
- MAPK6 (mitogen-activated protein kinase 6)
- DLG2 (discs large MAGUK scaffold protein 2)
- KLF7 (KLF transcription factor 7)
- LPAR5 (lysophosphatidic acid receptor 5)
- SLC5A7 (solute carrier family 5 member 7)
- KDM8 (lysine demethylase 8 (putative))
- SNAP25 (synaptosome associated protein 25)
- KCNIP3 (potassium voltage-gated channel interacting protein 3)
- NTRK1 (neurotrophic receptor tyrosine kinase 1)
- TMC1 (transmembrane channel like 1)
- TRPA1 (transient receptor potential cation channel subfamily A member 1)
